Organism: Homo sapiens
Source: Harmonizome dataset WikiPathways Pathways 2024
Set type: pathway
Association: protein-pathway associations from curated pathways
Measurement: association by literature curation

Genes (70):
GPR153, BIRC3, THBD, SCNN1A, PTGS2, BIRC2, NR3C1, PTGES3, FGD4, PMP2, SLC26A2, HSP90AA1, B3GNT5, PRRG4, SNAI2, PLK2, DNAJC15, FGFBP1, ANGPTL4, NAV3, POU5F1, PPP1R14C, IL11, STOM, TNS4,
ARL5B, TNFAIP3, ABHD2, CCL2, MGAM, ENC1, SEC14L1, ANKRD1, NR1I2, EPB41L4B, CCL20, KTN1, ETNK2, TSC22D3, ALOX5AP, RXRA, S100P, SRGN, AKAP13, CPEB4, TGFBR3, CDC42EP3, EDN2, SERPINB9, PDE4B,
LRRC8A, ZIC2, MFGE8, SPRY1, RGS2, AMIGO2, SERTAD2, CAVIN2, SLC19A2, NR1I3, JUN, CDKN1C, ADGRF4, ACKR3, SPINK13, CUL1, BHLHE40, NFKB2, DNER, GADD45B

Gene set: Glucocorticoid receptor pathway
Link: https://www.wikipathways.org/pathways/WP2880.html
